Organism: Homo sapiens
Source: DSigDB
Evidence: text mining of abstracts

Genes named with it (18):
- THBS1 (thrombospondin 1): PMID 22993427, 22993427, 24948814, 22766033, 24250797
- ACE (angiotensin I converting enzyme): PMID 21396226, 23500204, 21274758, 22107891, 22107891
- CYP2C8 (cytochrome P450 family 2 subfamily C member 8): PMID 24368234, 20880642, 21142266, 21142266, 21142266
- TCP1 (t-complex 1): PMID 23230038, 23996271, 22158059, 20428988, 23422122, 24633719
- IL10 (interleukin 10): PMID 24247277, 24247277, 23399960, 23399960, 24140003, 24573601
- ARSA (arylsulfatase A): PMID 24643922, 20479668, 22148083, 24264551, 21510568, 24396757
- ACHE (acetylcholinesterase (Yt blood group)): PMID 24261316, 20362660, 22151457, 19925596, 23904939, 20582751
- ATF3 (activating transcription factor 3): PMID 21559351, 23131427, 22221687, 20739123, 25019623
- SLC6A3 (solute carrier family 6 member 3): PMID 24495399, 21718695, 21145329, 24456374, 19837163, 21087442
- CYREN (cell cycle regulator of NHEJ): PMID 24059641, 24658478, 22617068, 21716901, 23062998, 23880570
- HADHA (hydroxyacyl-CoA dehydrogenase trifunctional multienzyme complex subunit alpha): PMID 20734160, 22934077, 22026272, 24401762, 21464332
- IL6 (interleukin 6): PMID 23399960, 24573601, 23639820, 23639820, 24184386, 25019623
- DDR2 (discoidin domain receptor tyrosine kinase 2): PMID 21319867, 22436306, 21675874, 20067430, 23885348, 20415827
- MTR (5-methyltetrahydrofolate-homocysteine methyltransferase): PMID 19756822, 20437565, 21647743, 21951011, 21449853, 23288696
- SLC25A20 (solute carrier family 25 member 20): PMID 21352896, 24315988, 24801623, 24889613, 22417967, 24849194
- GFAP (glial fibrillary acidic protein): PMID 24094695, 22766033, 23223118, 24250797, 25019623
- PPT1 (palmitoyl-protein thioesterase 1): PMID 21385982, 20185671, 23473342, 20950328, 23404093
- NNT (nicotinamide nucleotide transhydrogenase): PMID 24190578, 21412914, 21412888, 23797674, 20091515, 21203440

Compound: gabapentin
